Organism: Homo sapiens
Source: Alliance of Genome Resources disease annotations
Evidence codes: IAGP association of genotype and phenotype

Associated genes (1):
- TBC1D32 (TBC1 domain family member 32): implicated, IAGP

Disease: orofaciodigital syndrome IX
An orofaciodigital syndrome that is characterized by highly arched palate with bifid tongue, harmartomatous tongue, hypertelorism, telecanthus, strabismus, bifid nasal tip, short stature, bifid halluces, forked metatarsal, polydactyly, mild intellectual deficit and specific retinal abnormalities, and has material basis in autosomal recessive inheritance.
Identifier: DOID:0060382
Synonyms: OFD9; OFDS IX; oral-facial-digital syndrome 9; oral facial digital syndrome, type IX; oral-facial-digital syndrome with retinal abnormalities; orofaciodigital syndrome 9
Parent terms: is a autosomal recessive disease; is a orofaciodigital syndrome; is a Genetic Skin Diseases
